Cell type: Regulatory B cell, Undefined
Species: Homo sapiens
Database: CellMarker 2.0
Cell Ontology: CL:0000969
Tissue: Undefined
Condition: normal

Marker genes (4):
- CD19 (CD19 molecule): company (PMID )
- CD24 (CD24 molecule): company (PMID )
- CD27 (CD27 molecule): company (PMID )
- CD38 (CD38 molecule): company (PMID )
